Organism: Homo sapiens
Source: miEAA, GO Annotations indirect mature

microRNAs (46):
- hsa-let-7d-3p
- hsa-miR-1225-3p
- hsa-miR-1233-3p
- hsa-miR-1287-3p
- hsa-miR-1827
- hsa-miR-190a-3p
- hsa-miR-1910-3p
- hsa-miR-192-5p
- hsa-miR-199a-5p
- hsa-miR-199b-5p
- hsa-miR-223-5p
- hsa-miR-24-3p
- hsa-miR-26b-5p
- hsa-miR-30a-3p
- hsa-miR-30d-3p
- hsa-miR-30e-3p
- hsa-miR-3157-5p
- hsa-miR-323a-5p
- hsa-miR-335-3p
- hsa-miR-335-5p
- hsa-miR-33a-3p
- hsa-miR-3612
- hsa-miR-3619-3p
- hsa-miR-383-3p
- hsa-miR-3910
- hsa-miR-4284
- hsa-miR-4302
- hsa-miR-433-5p
- hsa-miR-4433a-3p
- hsa-miR-4690-3p
- hsa-miR-4691-3p
- hsa-miR-4786-5p
- hsa-miR-5011-5p
- hsa-miR-511-3p
- hsa-miR-5579-5p
- hsa-miR-5681b
- hsa-miR-5685
- hsa-miR-650
- hsa-miR-6511a-5p
- hsa-miR-665
- hsa-miR-6807-5p
- hsa-miR-6840-3p
- hsa-miR-6867-5p
- hsa-miR-7151-5p
- hsa-miR-7977
- hsa-miR-876-3p

microRNA set: cGMP-stimulated cyclic-nucleotide phosphodiesterase activity (GO:0004118)
